Organism: Homo sapiens
Source: DisGeNET, all sources
Class: Disease or Syndrome

Score below 0.1, mostly text-mined (7):
- MYH9 (myosin heavy chain 9)
- APOL1 (apolipoprotein L1)
- ACTN4 (actinin alpha 4)
- ENPP1 (ectonucleotide pyrophosphatase/phosphodiesterase 1)
- CCL5 (C-C motif chemokine ligand 5)
- MYH14 (myosin heavy chain 14)
- CNDP1 (carnosine dipeptidase 1)

Disease: Diabetic end stage renal disease
UMLS: C0854078
